Organism: Homo sapiens
Source: DisGeNET, all sources
Class: Finding

Score 0.1 to 0.3 (8):
- CYP27A1 (cytochrome P450 family 27 subfamily A member 1)
- MTOR (mechanistic target of rapamycin kinase)
- MECP2 (methyl-CpG binding protein 2)
- PPP3CA (protein phosphatase 3 catalytic subunit alpha)
- PURA (purine rich element binding protein A)
- CDKL5 (cyclin dependent kinase like 5)
- USP7 (ubiquitin specific peptidase 7)
- TBCK (TBC1 domain containing kinase)

Disease: EEG with generalized slow activity
UMLS: C4021217
